Organism: Homo sapiens
Source: miEAA, GO Annotations indirect mature

microRNAs (122):
hsa-miR-101-3p, hsa-miR-1180-5p, hsa-miR-1199-5p, hsa-miR-122-5p, hsa-miR-1229-3p, hsa-miR-124-3p, hsa-miR-128-3p, hsa-miR-1281, hsa-miR-129-5p, hsa-miR-1304-3p, hsa-miR-140-3p, hsa-miR-141-5p, hsa-miR-149-5p, hsa-miR-16-5p, hsa-miR-181b-2-3p, hsa-miR-181b-3p, hsa-miR-183-3p, hsa-miR-185-5p, hsa-miR-199a-3p, hsa-miR-199b-3p, hsa-miR-19a-3p, hsa-miR-19b-3p, hsa-miR-200c-3p, hsa-miR-208a-3p, hsa-miR-208b-3p,
hsa-miR-21-5p, hsa-miR-2113, hsa-miR-218-5p, hsa-miR-2277-3p, hsa-miR-25-3p, hsa-miR-27b-5p, hsa-miR-302b-5p, hsa-miR-302c-5p, hsa-miR-302d-5p, hsa-miR-3065-5p, hsa-miR-30b-5p, hsa-miR-3129-5p, hsa-miR-3135b, hsa-miR-3163, hsa-miR-3194-3p, hsa-miR-32-5p, hsa-miR-329-3p, hsa-miR-330-3p, hsa-miR-335-5p, hsa-miR-34a-5p, hsa-miR-34b-3p, hsa-miR-3529-3p, hsa-miR-362-3p, hsa-miR-3620-3p, hsa-miR-363-3p,
hsa-miR-3652, hsa-miR-3658, hsa-miR-3660, hsa-miR-367-3p, hsa-miR-3672, hsa-miR-3675-3p, hsa-miR-3680-5p, hsa-miR-3681-5p, hsa-miR-3714, hsa-miR-383-3p, hsa-miR-3910, hsa-miR-3912-5p, hsa-miR-4280, hsa-miR-4282, hsa-miR-4303, hsa-miR-4306, hsa-miR-431-5p, hsa-miR-4420, hsa-miR-4430, hsa-miR-4434, hsa-miR-4452, hsa-miR-4463, hsa-miR-4477b, hsa-miR-4516, hsa-miR-452-3p,
hsa-miR-4526, hsa-miR-4531, hsa-miR-4644, hsa-miR-4755-3p, hsa-miR-4762-3p, hsa-miR-4768-5p, hsa-miR-4786-5p, hsa-miR-485-5p, hsa-miR-499a-5p, hsa-miR-5007-5p, hsa-miR-504-3p, hsa-miR-506-3p, hsa-miR-541-5p, hsa-miR-548at-5p, hsa-miR-548u, hsa-miR-5586-3p, hsa-miR-561-3p, hsa-miR-5689, hsa-miR-5691, hsa-miR-5703, hsa-miR-590-3p, hsa-miR-646, hsa-miR-6511a-3p, hsa-miR-6511b-3p, hsa-miR-6751-3p,
hsa-miR-6782-3p, hsa-miR-6784-3p, hsa-miR-6805-3p, hsa-miR-6828-3p, hsa-miR-6833-3p, hsa-miR-6849-5p, hsa-miR-6862-3p, hsa-miR-6864-3p, hsa-miR-6865-3p, hsa-miR-6873-3p, hsa-miR-7114-3p, hsa-miR-7161-5p, hsa-miR-767-3p, hsa-miR-769-5p, hsa-miR-7856-5p, hsa-miR-8055, hsa-miR-8485, hsa-miR-877-5p, hsa-miR-888-3p, hsa-miR-924, hsa-miR-92a-3p, hsa-miR-92b-3p

microRNA set: energy reserve metabolic process (GO:0006112)
